# hindlimb phalanx cartilage condensation

Organism: Mus musculus
Source: Alliance of Genome Resources curated wild-type expression
Aspect: anatomical structure

Genes expressed here (9):
- Rspo1 (R-spondin 1): (TS22, RNA in situ) PMID:17035101
- Fbln2 (fibulin 2): (TS22, RNA in situ) PMID:8850569
- Irx1 (Iroquois homeobox 1): (TS22, RNA in situ) PMID:11472848
- Ofcc1 (orofacial cleft 1 candidate 1): (TS22, RNA in situ) PMID:19766735
- Trps1 (transcriptional repressor GATA binding 1): (TS22, RNA in situ) PMID:14516672
- Fbln1 (fibulin 1): (TS22, RNA in situ) PMID:8850569
- Gli1 (GLI-Kruppel family member GLI1): (TS22, RNA in situ) PMID:11472848
- Gli2 (GLI-Kruppel family member GLI2): (TS22, RNA in situ) PMID:11472848
- Gdf5 (growth differentiation factor 5): (TS22, RNA in situ) PMID:14516672

Further genes annotated to more specific terms (1):
- Mir140 (microRNA 140)

Identifier: EMAPA:32948
Parent terms: is a hindlimb digit cartilage condensation; part of hindlimb digit
Child terms with annotated genes: hindlimb digit 1 phalanx cartilage condensation (1); hindlimb digit 2 phalanx cartilage condensation (2); hindlimb digit 3 phalanx cartilage condensation (2); hindlimb digit 4 phalanx cartilage condensation (2); hindlimb digit 5 phalanx cartilage condensation (1)
